microRNA set: mir-3535
Organism: Gallus gallus
Source: miEAA, miRBase Family precursor

microRNAs (1):
gga-mir-3535
